Signature: Breast_Parker09_501genes_IntrinsicGenes_Sorlie2003
Species: Homo sapiens
Database: GeneSigDB
Description: Supplementary Table 6- Intrinsic List Sorlie2003
Tissue: Breast
Study organism: Human
Platform: multiple platforms
Source paper: PMID 19204204, SupplementaryTable61

Genes (456):
ABCD3, ABLIM1, ACAA2, ACAD11, ACADSB, ACADVL, ACBD4, ACO2, ACOX2, ACSL1, ACSS2, ACTC1, ACTG2, ADAM9, ADRA2A, ADRM1, ADSL, AGXT, AKR1C2, AKR7A2, ALCAM, ALDH3A2, AMFR, ANG, ANK3,
ANKRD27, ANP32E, ANXA7, ANXA9, AP2S1, APH1B, APOD, APPL2, AQP3, ARFRP1, ARHGAP35, ARL2BP, ARPC5, AS3MT, ASAH1, ASF1A, ATOSA, ATOX1, ATP5IF1, ATP5MC1, ATP6V0B, ATP6V1B1, ATP6V1G1, B3GNT5, B4GALT1,
BCAM, BECN1, BEX2, BEX3, BLVRA, BMERB1, BMI1, BMP4, BST2, BTG3, BTN3A3, C11ORF48, C14orf132, C18ORF21, C19orf53, C1orf198, C4B, CA11, CA2, CACYBP, CALU, CAMK2N1, CANX, CAPN12, CBR1,
CCK, CCL18, CCND1, CCNE1, CD59, CDC123, CDC42BPA, CDC42EP4, CDH1, CDH3, CDK2AP1, CDK6, CDKN2D, CEACAM5, CFB, CHGB, CHI3L2, CIB2, CIT, CITED2, CKMT1B, CLIP4, CLN5, CLP1, CNIH4,
CNN3, COL6A3, COLEC12, COMMD4, COPA, COX6C, CP, CPA3, CRABP1, CRABP2, CRAT, CTPS1, CTSH, CUL1, CX3CL1, CXCL1, CYB5A, CYBRD1, CYFIP2, CYP2A7, DDB1, DEGS1, DGUOK, DHRS7B, DIDO1,
DIP2B, DNPH1, DOK4, DSC2, DUSP4, DXO, EBNA1BP2, ECE1, ECHDC1, ECHDC2, EFNB2, EIF4G3, ELF3, ENPP5, ENTPD6, EPB41, EPHX2, EPOR, ERBB2, ESR1, ETFA, EXT2, F11R, F2R, FABP7,
FADD, FAM110A, FAM222B, FBP1, FECH, FGFR4, FJX1, FKBP11, FLNB, FLOT2, FLT1, FMO5, FMOD, FOXA1, FOXA3, FOXC1, FXYD3, FZD1, FZD6, FZD8, GABRP, GALNT10, GALNT3, GARS1, GATA3,
GGH, GLDC, GLUD1, GNPNAT1, GNS, GPI, GPX4, GRB7, GRIA1, GRIA2, GSE1, GSTA4, GSTM2, GSTM3, GSTM4, GSTP1, GSTT1, GTF2H2, GYG1, H1-0, H1-2, H19, H2BC21, HAPSTR1, HCFC1R1,
HEXIM1, HK1, HMGCS2, HOXB5, HOXB6, HSD17B4, HSF2, HSPB8, HSPBP1, ID4, IFI6, IFRD1, IGBP1, IGFBP2, IGFBP5, IGLL1, INPP4B, IPPK, IRS1, ITGB1BP1, ITM2C, ITPRID2, JADE2, JMJD4, KAT6A,
KCNK1, KCTD15, KDELR2, KDELR3, KIT, KL, KLHL42, KRT13, KRT17, KRT5, KRT6A, LAD1, LAMA5, LAPTM4B, LARP6, LGALS9, LIG3, LIPH, LMAN2L, LMO7, LPGAT1, LRBA, LRRFIP1, LTF, LXN,
MAFG, MALAT1, MAP2K4, MAPK3, MAST4, MB, MBOAT2, MCCC2, MCM3, MFGE8, MGRN1, MGST1, MGST2, MKNK2, MLLT11, MMP14, MMP15, MPHOSPH6, MRTFB, MST1, MSX2, MT1X, MTMR6, MTSS1, MUC1,
MX1, MYH9, NAIP, NAT1, NDP, NEK4, NFKBIZ, NLRP2, NME4, NPAS2, NPEPPS, NPNT, NPY1R, NQO1, NRBF2, NRG1, NT5DC2, NUDT15, NUMA1, ODF2, OS9, PAM, PAPSS2, PBX1, PCSK1,
PDCD4, PDGFRA, PDK3, PEA15, PEBP1, PEMT, PIEZO1, PIK3R1, PIP5K1A, PIR, PITPNA, PLAAT4, PLAT, PLK2, PLOD1, PLOD2, PLSCR1, PLXNB1, PNKD, PNPLA4, POLR2F, POLR3E, PON3, POSTN, PPIF,
PPM1H, PPP1R15A, PPP2CB, PPP6C, PRAME, PRDX4, PREP, PRKACB, PRSS23, PSMB10, PTK7, PTMS, PTPRK, PTPRM, PTPRN2, QDPR, RAB11FIP5, RAB14, RAB31, RAB9A, RABEP1, RACK1, RAD52, RALGPS1, RALGPS2,
RANBP6, RAPGEF3, RB1CC1, REEP5, REPS2, RERG, RFC3, RGL2, RGS5, RPL10, RPL27A, RPS23, RPS29, RSF1, S100A1, S100A10, S100A11, S100P, SAT1, SCNN1A, SCRN1, SCUBE2, SDC2, SDHA, SELENBP1,
SEMA3C, SENP3, SERINC1, SERPINH1, SGCE, SHC2, SHROOM3, SIAH2, SLC11A2, SLC16A2, SLC20A1, SLC20A2, SLC39A6, SLC3A2, SLC40A1, SLC44A2, SLC49A3, SLC4A3, SLC5A6, SLC7A6OS, SLC9A7, SLPI, SMAD4, SMARCE1, SMDT1,
SNED1, SORBS2, SPG7, SPTAN1, SQLE, ST3GAL4, STARD3, STAT6, STEAP2, STK24, STK38, STOM, STT3A, STX5, STX7, SVEP1, TAP1, TBPL1, TCEA3, TCEAL1, TCF12, TCN1, TFAP2B, TFAP2C, TFF3,
TFPI2, TGFBR3, THAP11, TLE3, TM9SF2, TMEM268, TMEM65, TMSB10, TNC, TP53BP2, TRIM29, TRPS1, TTYH3, TUSC3, TWF1, UNG, UTP20, VAV3, VCL, VGLL1, WNT5A, WWP1, XBP1, YBX3, YPEL3,
ZDHHC5, ZFP36L2, ZFX, ZNF236, ZNF516, ZNF532
